Gene list: pancreatic cell line
Species: Homo sapiens
Database: Harmonizome dataset TISSUES Curated Tissue Protein Expression Evidence Scores
Set type: tissue
Association: protein-tissue associations by integrating evidence from manual literature curation
Measurement: association by literature curation

Genes (37):
- ABCA10 (ATP binding cassette subfamily A member 10)
- ADAM8 (ADAM metallopeptidase domain 8)
- ASPH (aspartate beta-hydroxylase)
- CBLC (Cbl proto-oncogene C)
- CCDC167 (coiled-coil domain containing 167)
- CCKBR (cholecystokinin B receptor)
- CINP (cyclin dependent kinase 2 interacting protein)
- COQ2 (coenzyme Q2, polyprenyltransferase)
- CRELD2 (CRELD disulfide isomerase 2)
- CSF1 (colony stimulating factor 1)
- CTNNAL1 (catenin alpha like 1)
- ECH1 (enoyl-CoA hydratase 1)
- EEF1G (eukaryotic translation elongation factor 1 gamma)
- ENTPD4 (ectonucleoside triphosphate diphosphohydrolase 4)
- FOXM1 (forkhead box M1)
- GOLGA3 (golgin A3)
- GSTO2 (glutathione S-transferase omega 2)
- HBS1L (HBS1 like translational GTPase)
- HNRNPL (heterogeneous nuclear ribonucleoprotein L)
- IGF2BP3 (insulin like growth factor 2 mRNA binding protein 3)
- KRAS (KRas proto-oncogene, GTPase)
- MSLN (mesothelin)
- MSX1 (msh homeobox 1)
- MUC1 (mucin 1, cell surface associated)
- MUC17 (mucin 17, cell surface associated)
- MUC4 (mucin 4, cell surface associated)
- NELFA (negative elongation factor complex member A)
- NUP107 (nucleoporin 107)
- OAS3 (2'-5'-oligoadenylate synthetase 3)
- PPY (pancreatic polypeptide)
- RAB6A (RAB6A, member RAS oncogene family)
- RIPK2 (receptor interacting serine/threonine kinase 2)
- RPL17 (ribosomal protein L17)
- RXFP4 (relaxin family peptide/INSL5 receptor 4)
- SPINT2 (serine peptidase inhibitor, Kunitz type 2)
- TMPRSS4 (transmembrane serine protease 4)
- VIP (vasoactive intestinal peptide)
